Organism: Homo sapiens
Source: Harmonizome dataset Klijn et al., Nat. Biotechnol., 2015 Cell Line Gene Expression Profiles
Set type: cell line
Association: gene-cell line associations by differential expression of gene across cell lines
Measurement: gene expression by RNA-seq

High expression (675):
RPPH1, SNORA73A, RMRP, SNORA73B, SLC13A4, NOS3, LRRC8A, RNA28S5, ATG9B, FZD4, LOC100507546, RNU2-1, RNU2-2, SCARNA10, ZNF488, SNORA23, CD55, SCARNA2, SNORD97, TRIM7, SOX7, RN7SK, ERAP2, CLTB, STING1,
PEDS1, EFNB1, PCDH1, MYOF, KYAT1, KCTD12, DUSP7, SLC37A2, C1GALT1C1, EPB41L1, PFKFB2, PPM1F, RNF19B, GRK5, H2AC12, PTGER4, IER5, RELT, FRMD8, IFIT2, ECE1, PROCR, SYPL1, OGFR, HELZ2,
DNASE1L1, TSC22D1-AS1, SNORD15B, NDE1, H1-4, HEY1, LOC100286925, CLMB, SAMHD1, FLNB, PODXL, SPACA9, EPHA2, SOX13, HYAL2, H3C2, LMNA, SCARA3, TPRG1L, C16orf86, RIN1, SULF2, ZC3HAV1, FLNB-AS1, FAT2,
IGFBP6, IFITM3, H4C3, APLN, PLTP, BLCAP, IGFBP4, PDLIM1, SPIN2B, IFIT3, LOC100129046, ZNFX1, EBNA1BP2, DPH6-DT, H2BC6, PLEKHG5, IRAK2, ZNF341, RIGI, EDEM2, BCAR3, MMRN2, ABCC1, ITGA6, HPS6,
CPNE2, PRICKLE3, DPYD, EGFL7, PALM, TRPV4, SLC35E4, AQP1, CSE1L, UQCC1, IFIT5, OXA1L, PARD6A, TP73, TLDC2, BCL10, TSPO, APOL3, CPNE1, TINAGL1, SLC36A1, NCF2, OASL, IFIT1, FAM43A,
EFHD2, LOC646626, HERC6, TTI1, FAM120C, CLU, BCL2L1, SIGIRR, CAST, ACD, MCTS2, DUSP4, AIF1L, KIAA0040, RN7SL1, EIF2S2, GNA15, PEDS1-UBE2V1, RALGDS, TK2, SH3BGRL3, DOCK9, HSPG2, MGST2, TMC7,
PDGFB, FRMD4B, FTSJ1, CMTM3, OAS3, LDLRAD2, PLXNA2, ITGA10, CAT, HAS3, MTSS1, INTS5, SDHA, RTL10, SLC25A30, TM9SF4, NECTIN1, TNS4, OAS2, MLKL, ANK1, GUK1, CHMP4B, AFAP1L1, TOMM34,
GPR153, FLJ44635, TBL3, PCDH12, CAV1, GNB1L, WASF2, GRB10, RER1, PEAR1, KLF4, APEX2, VSIR, PTDSS2, VAMP5, MN1, ISG15, ARL4D, C8orf58, H2AC17, SAMD9, PORCN, ABI3BP, H2AC20, ITPK1,
CES2, H2AC11, PEX10, H2BC17, ROPN1L, UNC93B1, H2BC13, NEK7, ANO1, PLCB3, SPIN2A, ABTB1, FHL3, PLEC, PLK3, SFR1, BCR, FLYWCH1, RBL1, TRIM21, ARFRP1, H4C16, ANKRD33B, SLCO4A1, LOXL4,
CDK5RAP1, TIGD5, PLEKHA1, KIAA1671, MT1E, H2BC18, SPRYD3, NFS1, PIGU, FOXO1, GLUD1, ACO2, HERC5, PLCE1, H2BC7, MDGA1, PTRH1, HERC3, ARAP3, MYH11, CNIH3, SERINC3, SLC4A11, CCDC86, BAD,
CEACAM1, WDR47, STN1, NDRG3, SYS1-DBNDD2, SLC52A2, LUZP1, MEF2A, CEL, FGD5, G3BP1, H2BC15, IFITM1, SLCO4A1-AS1, NUP214, SNORA17B, MUL1, SERTAD2, SEC14L2, IFIH1, SZRD1, HIVEP1, COG3, SELENOO, SLC9A1,
IFI27, SDHB, DDX60, RP2, SLC15A3, ZBTB32, SEMA6B, PAOX, OAS1, MX1, SLC17A5, SACK1D, PYGB, CHST7, CHEK2, NUP188, PLEKHM1, FERMT3, SNORA71A, TRPC4AP, ARHGAP23, CPLANE2, COX7A1, BAG3, FPGS,
SLK, MAP3K6, PLAAT4, NFATC2, FKTN, CARD6, RPS21, SIX1, PLAC8, PRPF6, MGAT3, APOL2, SP110, TSC22D1, NAB1, NGEF, MIR4469, MCAT, DBNDD2, B3GNT7, SAMD9L, CMIP, BAK1, RABEPK, ETS2,
CDC20, MIR658, NOMO2, PLAT, EMP1, KCNN3, CROT, TOR4A, PLCD3, H4C5, STK17A, ARFGEF2, SLC6A6, PTPRU, YWHAB, PARP4, PPP1R14B, FOSB, PSKH1, STMN3, KCTD1, CUL4B, GAS2L1, SNX12, CAP1,
DYNLRB1, PIR, KCNN4, RANGAP1, SUV39H1, PPP4C, PRDM11, LIX1L, POLB, MRPS30, KDSR, MIR1825, AOPEP, RIN2, NORAD, CTNNBIP1, ZNF185, FEM1C, MIPEP, AAR2, CELSR1, OSBPL6, CSTF1, POMGNT1, PITPNB,
DSN1, FSCN1, MOCS3, PIR-FIGF, MRPS31, IFI6, TPX2, SNX7, MFSD2A, CD99, GPR3, SLC48A1, HSPH1, TMEM109, TNFRSF25, UBAC1, OGDH, MT1X, TGFBR3, PTPRB, OSCAR, INPP1, ENKUR, ZW10, TRIM32,
POFUT3, MYEOV, NR4A2, GLA, SUSD2, RB1, SLC2A1, TRIM5, CYC1, PTGDR2, MEGF6, TXNRD2, VAMP3, RBFOX2, PRNP, COQ9, EFNB2, RIPK2, TSHZ1, NEMP2, FHL1, ALG1, SNORD17, MYORG, CFAP57,
SLC25A5-AS1, TPD52L2, UTP4, HIVEP3, RASA4B, ECD, TBC1D2, SLC45A4, CYP2S1, MOB3C, SPON1, POFUT1, GPKOW, ENKD1, PITPNM1, MACROD1, HSDL2, SYNPO, ZBED1, BOLA2B, POLR3H, LRRC42, RASA4, STK4-DT, TRIM78P,
IDH3G, MPG, ESCO2, MMP14, MGARP, COL17A1, PRKCH, SLC25A28, EMD, LOC100131132, EMC8, DLGAP4, MANBAL, NUFIP1, FOXRED1, DEPP1, TSPAN15, CHCHD10, S100A4, FAM53A, ORAI1, ALAS1, TMEM184B, VWA8, GPRC5B,
PNMA2, PDP1, PJA1, DHX35, LRSAM1, TRAP1, NPEPL1, SHISA5, UBA1, ZEB1, TEAD4, ATOSB, MFN2, SMOX, ACOT9, TSPAN9, STK10, AFAP1L2, EBPL, DNAJC11, CAV2, ELMO2, MYO10, NDRG4, PHEX,
FERMT1, ANKRD9, AGPAT2, NAGPA-AS1, UBN1, SPRED3, PALM2AKAP2, RAPGEF3, BBS12, PARP10, AK8, NPHP3-AS1, DHRS3, ABCD1, NDUFA8, MAFF, DUS2, TMEM201, UBE2C, PRELID3B, CRSP8P, LEO1, DLAT, WASH7P, NHERF2,
ZCCHC14, DDX60L, ST6GALNAC4, IRF1, DOCK4, MRRF, ADRM1, CD14, PTPN1, NUAK1, TSPAN1, ADIRF, KLHL35, SRGAP3, S100A2, SPG7, MIEF1, JAG1, DOLK, ECPAS, XPO4, SLC9A8, MSRA, FBXW4P1, MTG2,
ITPRIP, TTC28, PLAA, CDADC1, SF3A1, EVA1B, TWF2, TOB2, EXOC3L1, ZC3H3, HHEX, NDUFS8, RAB14, GRIN2D, YOD1, RNH1, SH3TC1, COX4I1, ASPHD1, WDR13, GJC2, SYNJ2, PDZD2, C1orf74, SLC2A6,
LRRC8C, TNS2, RRAS, FLNA, STX6, ARHGEF10, RIPK4, DNAJC5, KLF5, KLF3-AS1, PDCD6, NECAP2, CARINH, USP18, MIR4695, ABLIM2, PSMD5, HRH1, ADIRF-AS1, LINC01547, ARRDC3-AS1, STAU1, MALSU1, MRGBP, DEXI,
ACOT8, MRPL22, PKN3, SNN, RN7SL2, TKT, EPHB4, LRRC73, MTHFSD, PDE4B, L3MBTL2, HCCS, H2AC15, EXD3, SPRY2, PDGFA, MVP, CCDC34, VIPR1, ZMIZ2, FBXO7, MT2A, NET1, H2AC13, PITX1,
ZNF180, ACOX3, MROH8, SECTM1, ITGA3, RPN2, CYB5R3, POP1, ROBO3, GALR2, KIF3B, AGTRAP, SF3B3, SHC1, ITGB4, ARHGAP31, TYSND1, UHRF2, HLA-E, NUP98, APOBEC3C, ETV3L, EEF2KMT, CFAP157, AURKA,
TCFL5, SUCLA2, ENDOG, SCAND1, KDM4D, SYT15, ULBP2, SLC25A5, KLHL21, SLC25A22, UBTD1, CCDC22, WNT9A, SWAP70, GLRX2, REEP4, ATAD3A, CA5B, IQCK, ACTR5, TGFB1I1, PPP2R5B, SNORD12C, INE2, RHOBTB2

Low expression (890):
PABPC1, PABPC3, LTB4R, ITIH4, PSMA3-AS1, GHRL, FLJ38717, SMIM5, ACSBG2, MAP2K7, UBAP1L, ZFP69B, ZSCAN12P1, LOH12CR2, OST4, MYSM1, AKT2, CLDN20, SAP25, STARD4-AS1, CPT1B, GPLD1, FAM86HP, SMIM7, ANAPC13,
RPL41, POPDC2, TET3, SIPA1L1, WEE2-AS1, LUC7L3, LOC100130357, CLDN15, LOC728323, ZNF559, FLJ37201, SNRPGP15, SF3B1, THUMPD3-AS1, RPL32P3, PPP1CB, ZNF664, ZNF638, DVL3, MYLK-AS1, BRD2, PNN, CCNT2, KANSL1, MSI2,
GHRLOS, DYNLL2, TTYH1, FANCG, RNF7, PYGM, RAB3GAP1, MRPL33, SCARNA15, ME2, TEN1-CDK3, ATXN7L3B, CREBZF, ITGAE, LOC100129361, LOC100505951, KRT10, FIG4, TOMM6, ZNF329, PRPF39, CCNL1, TAS2R19, ERG28, CEP44,
FAM219B, ARID1A, LOC100133039, STARD4, ANKRD31, YIPF4, VMO1, SUCO, ARHGAP9, VEZT, DUSP16, SMAD4, TIA1, TEX9, RMP64, MKRN2OS, ZNF559-ZNF177, TMEM182, SLC16A8, USP34, SCN8A, FAM184B, SCYL2, MAGEF1, CFAP221,
OVOL3, TRIM72, NSF, A1BG, MSMO1, CLK1, CEP70, LINC00342, CACNB2, CLEC4A, NKTR, LOC100507419, NPIPA3, LOC145837, LTB4R2, DCAF13P3, CHD2, SLC4A9, VPS54, TRIM39, RSPH4A, GPM6B, WSB1, KIF26B, SNX31,
ADIPOR2, SNORD20, LYRM2, MAP3K1, TMA7, MBTD1, STAMBP, OCLM, MVK, GAA, RAB11FIP4, PPM1A, MDM4, LOC100507053, CDK5RAP3, DNAJC6, HNRNPU, EIF2AK3, ACP1, TMEM167A, RPS15AP10, LPIN1, ALOXE3, TCAP, PIGC,
C2orf76, SLTM, BPTF, SUMO1, CATSPER2, ZNF587, ARLN, RAD51-AS1, TMEM266, GNRH2, NARF-IT1, UBE2Q2P1, MIR548D1, SNORD119, ZNF431, CDK3, ATP13A3, MAPT, CHKB-CPT1B, OAZ2, GSDMB, RNF168, CCDC14, WDR41, ARMC8,
PPIG, SETD5, RPL7L1, ANKRD53, C2orf68, NLGN3, BLOC1S1-RDH5, SRP54-AS1, SLC4A1, TSC22D2, CFAP44, FRRS1, PITPNA-AS1, TMEM51-AS1, PDCD2L, FTCD, PCNX2, CD27, LPAR2, RBM25, TMEM44-AS1, C22orf46P, HMGCR, MIR4453HG, FBXO25,
TMOD4, ZNF749, GMFB, AAGAB, CHRNB1, TFDP2, MIR548AA1, ZXDC, MAN2B1, SSH2, BLOC1S1, RAB11FIP1, OTUD6B-AS1, LRBA, LOC100506804, SREK1, CNBP, ZNF652, HMGN3, LOC100653061, COX20, ZNF107, RASD2, NOXRED1, AP1G2,
RAB5B, ALPK3, MARCHF1, MUSTN1, MT-TL2, MAP3K2, VPS41, LOC100289230, ZNF814, CELA2B, ZNF714, PDXDC2P, DPY19L3, SRSF5, BLOC1S6, COA5, GDAP1, CRIPT, C19orf73, KCNAB3, AKTIP, GGCT, PAQR6, MIP, NAT9,
CD164, HCST, FAM169A, SUPT7L, HMGN4, KANSL2, MREG, WDR31, UBALD2, NRG4, ANKRD37, ETNK1, ZDHHC23, TEN1, KATNBL1P6, DHCR24, ZNF721, GTPBP2, DYRK2, RPL23AP64, MIR3064, NRN1L, ZNF177, AOC2, GSK3B,
CERS6, SNHG20, DBR1, YJEFN3, SPPL3, PIP4K2C, CYP2D6, DYRK1A, LOC389247, UGP2, ECT2L, RAB3IP, DHCR7, ELMOD2, GOLGA2P5, HNRNPH1, KANSL1L, SRP14, SMA4, CEP63, SPECC1, LOC100507487, TMEM14A, RGL4, GLO1,
SETD4, DHDH, PNISR, PLA2G12A, TARS3, ST20-AS1, FBXO8, EPN3, ZNF410, TEX14, MMAB, LOC401052, MYH10, LCT, SNORD19, PHC3, ATG14, ERVK3-1, ZGLP1, SNORD18B, MFN1, MRPL27, SLC23A3, ORMDL3, RNMT,
POLR2D, FRK, SLC25A25-AS1, ZC3H8, MYO15A, MTMR10, NME2, SYMPK, LOC100132287, ZFAND6, LINC00938, SACK1E, LOC100505932, C2orf92, SNORD1C, MIR4517, GRIK5, NDUFAF8, SH3KBP1, RPS6KB1, DICER1, GOLGB1, MMP25, DENR, CFAP96,
NGRN, LANCL1, IFT80, RBM4, ZNF426, DHRS7, ZNF837, EIF5, LY6G5B, GRK3, IDI1, ACTR6, AGBL5, ATP2C1, GASK1B, TSSK6, RSRC2, PANK3, FAM117A, EML4, P2RX4, LOC100130157, LEMD3, KMT5B, HELZ,
ERV3-1, TBC1D3, GLS2, LOC285819, ID3, ANAPC16, GREB1, PPFIA4, PLXDC1, PHF3, NEB, FANCD2, MT-TS2, SCG5, RYBP, ARL16, PRKAB2, ZNF497, CEP95, INO80D, CSAD, PILRB, EVL, FBXO16, VASH1,
P2RX6, PLPPR3, EPM2AIP1, SAPCD1, SLC25A36, TOPBP1, TRAPPC6B, PRP4K, PARP6, OSBPL1A, PILRA, UFSP2, SNORD87, DCP2, BAZ2B, SLC30A6, SS18, PPM1B, SENP6, ZNF678, GAS5, SF3B6, SYNRG, JMY, ZNF608,
MARCHF9, MIR93, SP3, DDX42, LINC02210, ACIN1, SLC41A2, LOC653712, SFSWAP, DHX40, DCAF4L1, CCDC186, BTBD8, CCDC57, PRKCZ, CDK18, LOC100132731, SUPT4H1, RSKR, GUSBP4, SVIP, COX17, LINC01089, TLK1, LOC100272217,
MIR877, BDP1, PPP4R3B, LOC100131347, SLC60A2, CASC3, SRPK3, EXD2, PCNP, PARGP1, TSACC, COX7A2L, EFCAB5, STK38, METTL23, MIR641, MRPL19, HMGN3-AS1, MALAT1, SKA2, TRAPPC11, AHSA2P, TADA2A, PIH1D1, MIR4461,
TRIB3, POLR2H, PPIL3, CCDC78, CHD9, FRS2, MTERF4, ZNF8, KIF3A, LOC648987, MBNL3, HCG18, TRIAP1, DCAF17, DDX5, NUFIP2, ID2, TFCP2L1, PPIEL, LOC100131564, RCN2, MIR5047, ANKRD23, TSPOAP1-AS1, SNRPA1,
LINC01347, SCAND2P, ERBIN, AKNA, NEAT1, CCDC92, ACVR2B, C6orf120, DHX36, GABBR1, PDE4C, PICK1, PAF1, PIGS, PDCL3P4, LOC728715, PLEKHA5, JUND, MIR3682, ARPP19, RPS10-NUDT3, LOC100507520, LOC100507460, WAC-AS1, SARNP,
LOC100506486, ZNF561-AS1, CBLB, PTBP3, ZNF417, CHKB, DCTD, ZNF621, CDV3, ALDH8A1, RTN4RL2, HNRNPDL, CLHC1, ST20, MYLK, WDR18, LOC286367, NPPA, PDCD10, CCDC150, DDX17, FAM117B, SUZ12P1, WWC1, CD2AP,
NCBP2, ANKRD40, PVRIG, FAHD2CP, SPOP, MTX3, CCDC148, SBNO1, LOC100506504, MIR4453, GXYLT2, NT5C1B-RDH14, GJC1, LOC100505716, CCT6A2P, ESCO1, LOC100505620, COX19, GXYLT1, ZNF432, LOC90784, COX11, PRH1-PRR4, ABAT, MSL1,
IFT20, RIF1, UBA5, ORMDL1, TEX22, CRYGS, TSTD1, PNKP, LOC100128288, PSENEN, LOC100294145, SLC25A39, CDK20, CCDC91, MIR1254-1, EIF3J-DT, ZNF117, CCDC142, ITSN2, HNRNPA2B1, GEN1, KCNIP2-AS1, SUPT3H, AKAP9, CBX1,
ZNF292, NACA, GCC2, BLOC1S2, LOC100652972, EIF1B, CBX3, MLH3, ADSS1, ABCF1, AMPD3, LYSET, MIR25, DEPDC1B, UNK, HPD, LOC643072, DBI, OLFM2, MAP3K21, MPP7, SMC5, LOC100129917, ZNF708, LOC642846,
SNHG19, KLHL28, MELTF-AS1, ARAP2, MAN2C1, SC5D, BRWD1, ZNF776, ELMO3, SNX10, GOLGA8B, SMIM15, ANKRD12, MAPRE3, TMEM184C, OS9, LOC150776, SPMIP4, DCAF11, LOC100506985, ZNF146, PAIP2B, NAV1, TMEM168, TMCC1,
GPATCH2L, ATP5ME, TMC3, CACNA1C, SLC39A7, LOC100134822, LOC100507395, MRPL51, COMMD2, DMTF1, NEDD8-MDP1, CCDC47, TTC31, HOXB7, SUGP2, RASGRP1, PROSER3, MIR570, LHB, MAGI2, GATAD1, COIL, CASP3, XRCC2, MRPL30,
MAP3K13, MPZL3, ZNF740, UNC119B, PLEKHM3, CLUHP3, INSIG1, MED13L, PAG1, DIP2B, MRFAP1L1, EIF1, CYP2D7, RCAN3, SELENOT, CLASRP, CCDC17, ZDHHC17, ZNF692, HP1BP3, ZBTB34, SRCIN1, SRSF11, SEC62, UPF2,
AKAP5, LOC100506282, TAS2R68P, DAZAP2, GTPBP8, EXPH5, SEMA4F, SS18L2, USP37, DQX1, ATAD2B, GLRX5, RAD17, ZNF671, GUSBP2, AMZ1, SNHG10, TPD52, MIER3, NME1-NME2, PCBP1-AS1, DCUN1D1, DYNLT2, TAF11, SOCS4,
TDP2, ZNF519, DCAF5, DUSP8, YEATS2, RBL2, NPFF, TPI1P2, NPAS1, MIR4653, MED13, ANKZF1, DDIT3, FLOT1, SPCS3, SPPL2B, ZNF780B, CFAP20DC, ANKRD6, HMGCS1, TRIM39-RPP21, NFYB, FTO, CIPC, RDH5,
C1orf220, NT5C3B, RBBP6, PROZ, WBP1, LOC100289511, PPIP5K1, DCAF16, TFR2, RAPGEF5, GPAT2, STON2, TRA2B, CCDC149, BNIP3, LINC01144, PRADC1, CD27-AS1, ZNF384, SMIM11, WDR5B, OTUD3, PHKG1, LSM14A, GUSBP11,
NETO2, FAM168B, TANC2, THBS4, SLC16A4, EID1, MAMDC4, ARF2P, SNHG16, ARF3, ZMAT3, LINC00847, NEK8, EEF1G, SDHAP2, TADA3, EPB41, CYP20A1, CBS, SENP2, USF2, RNU7-1, MSH5-SAPCD1, SLC67A2, BAIAP2L2,
DNASE1L2, SLC25A38, HMGB2, NPIPA2, NAPSA, ZNF780A, LOC100288069, ZNHIT3, KLRA1P, SEMA6A, SPOPL, LINC01000, ANKS3, EPC2, BCL2L2-PABPN1, TLCD4, PTPRCAP, IMMP1L, LOC100130428, TBL1XR1, CD101, RAD51C, LOC256880, ZNF462, SNORD84,
ZNF841, CAND1, ROCK1P1, CLK2, ALOX12B, DANCR, FBXL20, ADAM1A, PABPN1, STX3, ZBTB20, PFKFB4, FLVCR1, MST1P2, GK5, TMEM41B, FDFT1, GOLGA8A, ZNF507, NUDT16, CRYBG2, NPIPA1, SRP54, LINC01023, RALGPS2,
CIRBP, POLR2J, TTLL3, CLUL1, PIGF, CCNC, VCPKMT, RFTN2, SLC35F5, DCAF4, URI1, SLC39A9, ZCCHC8, LAMTOR3, C6orf163, TPMT, DYNC2LI1, MLLT3, IQCH-AS1, NREP, RSRP1, PIGM, TAF1C, KDM3A, AK4,
SYNJ2BP-COX16, MTNAP1, SEC31B, TSN, FRG1, ENSA, ANP32A-IT1, GP1BA, DNAAF1, CATSPERD, SDF2, GPN1, GPR35, DENND1C, ODAD1

Gene set: HS 766T
Human pancreatic cancer cell line. (BRENDA Tissue and Enzyme Source Ontology, BTO_0003267)
